Organism: Homo sapiens
Source: Enrichr library ARCHS4 TFs Coexp
Set type: genes whose expression correlates most with the named gene across public RNA-seq samples
Resource: http://amp.pharm.mssm.edu/archs4

Genes (299):
BAIAP2L1, SOD3, AC004453.8, CEACAM1, UBTFL9, PLIN1, ECHDC3, CAVIN1, RETNLB, MSR1, TNS2, CLEC3B, CDKN2B, LPL, ACOX1, PRKAR2B, FABP1, TSKU, KANK1, PDE8A, SELENBP1, LAMA4, CCDC68, PLA2R1, ANGPTL8,
NABP1, TSPAN15, NRP1, LIMA1, GPA33, GUCY2C, LRRC19, VEGFB, CEACAM7, SLC25A1, NOX1, IHH, NMB, AIFM2, ITLN1, ANO6, ACSL1, SPR, PXDC1, BCAR3, DPT, FAR2, GYG2, FCGBP, MOGAT3,
TNS3, SAA1, TNS1, ADIPOR2, TIMP4, RPL32P33, COL15A1, SLC26A2, STBD1, KTN1, GPX2, LGALS4, GPIHBP1, RAB20, FAM3D, CAMK1, SEMA3G, TRARG1, HACD2, SLC9A2, RDH5, FNDC4, ACO1, MST1R, CD151,
MYO1C, CD36, CEBPA, LIPH, GALNT15, ECHDC1, PLAAT3, CHMP3, FMOD, MYOF, FERMT1, SGK2, DKK1, GDE1, MEOX1, CIDEA, LGALS3BP, CILP, ALDH3A2, TLCD2, ABLIM3, UCP1, TGFBR3, TST, SUCLG2,
GPD1, DSG2, ACACB, ACVRL1, EPS8, CCL14, ACOT2, LPCAT3, ADIPOQ, DBI, PLIN4, PIGR, FAH, CD300LG, LVRN, PC, CFD, MCAM, UGT1A10, EHD2, GNS, TRIM31, CPM, GCNT3, LRP5,
RBP4, RAMP3, CAV1, PALMD, MS4A12, LONRF3, GPR15LG, NXPE1, C1QTNF1, TMT1A, MET, SCARA5, EPAS1, HIBADH, ADRA2A, ROCK2, RBP7, PDE3B, MUC12, RP5-1052I5.2, B3GNT3, PEX19, BOK, SIK2, EPCAM,
CMA1, ISX, MAL2, MRAS, INF2, ITIH5, TSPAN8, RP11-736N17.11, LEP, VKORC1L1, SLC26A3, TMEM54, CRTAP, MRAP, TGFBR2, ABCC3, LYPD8, ACSF2, ADIRF, PCK1, LIPE, NXPE4, GCM1, TRHDE, PLCD3,
ANXA10, GPX4, CA4, EPS8L3, TMBIM1, GBE1, MGLL, GPRC5A, CLDN4, KRT20, ALDH2, C14orf180, PCOLCE2, EPHX1, TRPM4, SLC37A2, INHBB, HADHB, ALDH1L1, USH1C, ACSS2, ITGB5, ANGPTL2, SORBS1, MISP,
MTARC1, BTNL9, PDXK, HSPA12B, FP325317.1, G0S2, ARHGAP29, MOCS1, HNMT, GPAM, ZDHHC3, PRXL2A, ASPH, KLF5, PARVA, ITGA7, PHLDA3, SERINC2, FAM89A, UGT1A8, NPR1, LRP1, OLR1, CYB5R3, PPP1R1A,
MAOA, CLDN23, POF1B, TINAGL1, TMEM238L, TNFRSF21, CAV2, PYGL, SLC19A3, CYBRD1, RETSAT, ATP8B1, TMEM37, ITPRIPL2, NXPE2, AKR1C3, RRAS, TPM3P4, ARHGAP20, PLAC9, ECM2, FZD4, KCNIP2, THRSP, HSD11B2,
SLC66A1LP, HRCT1, ADH1B, MGST1, EMP1, ME1, SCD, MOGAT1, ADAMTS15, PLEKHG6, HNF4A, RP13-977J11.5, AVPR2, ASS1, PLAAT5, FADS3, CLMP, FXYD3, ARL14, HRH1, CDX2, FABP4, AOC3, CDH17, SLC7A10,
IRX6, LGALS12, ACADVL, FBLN2, AQP7P1, APMAP, SH3D19, FMO2, DGAT2, CHRDL1, BTBD6, CAPN5, PNPLA2, AL513122.2, NR1H3, GPR35, DEFB132, AQP7, AGPAT2, SLC25A48, PPIF, AQP8, SERPINF1, C2CD2

Gene list: PPARG human tf ARCHS4 coexpression
